axonal defasciculation
Danio rerio, ZFIN single-gene phenotypes, by affected structure or process

Separation of axons away from a bundle of axons known as a fascicle.

Identifier: GO:0007414
Parent terms: is a neuron recognition; part of axon development
Aspect: biological process

Genes whose perturbation gives this phenotype (2):
- agrn (agrin): (increased occurrence) WT + MO1-agrn ZDB-PUB-061205-2
- fmr1 (fragile X messenger ribonucleoprotein 1): (process quality) WT + MO1-fmr1 + MO2-fmr1 ZDB-PUB-061031-11
